Gene set: Double outlet left ventricle
Species: Homo sapiens
Database: Enrichr library Rare Diseases AutoRIF Gene Lists
Set type: genes associated with a disease
Resource: https://amp.pharm.mssm.edu/geneshot/

Genes (80):
- ACE (angiotensin I converting enzyme)
- ADO (2-aminoethanethiol dioxygenase)
- AGA (aspartylglucosaminidase)
- AHDC1 (AT-hook DNA binding motif containing 1)
- ANG (angiogenin)
- ARC (activity regulated cytoskeleton associated protein)
- ARHGAP32 (Rho GTPase activating protein 32)
- AURKA (aurora kinase A)
- BAD (BCL2 associated agonist of cell death)
- BMP10 (bone morphogenetic protein 10)
- BSG (basigin (Ok blood group))
- BSX (brain specific homeobox)
- C2 (complement C2)
- C3 (complement C3)
- CA2 (carbonic anhydrase 2)
- CAPS (calcyphosine)
- CD34 (CD34 molecule)
- CD4 (CD4 molecule)
- CDC42 (cell division cycle 42)
- CFC1 (cryptic, EGF-CFC family member 1)
- CHD1 (chromodomain helicase DNA binding protein 1)
- CHIA (chitinase acidic)
- CIMAP3 (ciliary microtubule associated protein 3)
- COIL (coilin)
- CPE (carboxypeptidase E)
- CRIPTO (cripto, EGF-CFC family member)
- DAAM1 (dishevelled associated activator of morphogenesis 1)
- ECD (ecdysoneless cell cycle regulator)
- ERAS (ES cell expressed Ras)
- ETS1 (ETS proto-oncogene 1, transcription factor)
- EVC (EvC ciliary complex subunit 1)
- FBLN1 (fibulin 1)
- FLG (filaggrin)
- FLI1 (Fli-1 proto-oncogene, ETS transcription factor)
- GATA4 (GATA binding protein 4)
- GATA5 (GATA binding protein 5)
- GATA6 (GATA binding protein 6)
- HAND2 (heart and neural crest derivatives expressed 2)
- HDAC3 (histone deacetylase 3)
- HEY1 (hes related family bHLH transcription factor with YRPW motif 1)
- HP (haptoglobin)
- KY (kyphoscoliosis peptidase)
- LCT (lactase)
- LPA (lipoprotein(a))
- LSR (lipolysis stimulated lipoprotein receptor)
- MAL (mal, T cell differentiation protein (MAL blood group))
- MATR3 (matrin 3)
- MEF2C (myocyte enhancer factor 2C)
- MX1 (MX dynamin like GTPase 1)
- MYF5 (myogenic factor 5)
- MYH10 (myosin heavy chain 10)
- NKX2-5 (NK2 homeobox 5)
- NODAL (nodal growth differentiation factor)
- NPHP4 (nephrocystin 4)
- PAH (phenylalanine hydroxylase)
- PAX3 (paired box 3)
- PCSK6 (proprotein convertase subtilisin/kexin type 6)
- PIP (prolactin induced protein)
- PITX2 (paired like homeodomain 2)
- POLE (DNA polymerase epsilon, catalytic subunit)
- PTS (6-pyruvoyltetrahydropterin synthase)
- PVR (PVR cell adhesion molecule)
- RAC1 (Rac family small GTPase 1)
- RAN (RAN, member RAS oncogene family)
- REN (renin)
- RHO (rhodopsin)
- RHOA (ras homolog family member A)
- SCD (stearoyl-CoA desaturase)
- SHF (Src homology 2 domain containing F)
- SOX4 (SRY-box transcription factor 4)
- SRI (sorcin)
- STS (steroid sulfatase)
- TBX1 (T-box transcription factor 1)
- TBX20 (T-box transcription factor 20)
- TEC (tec protein tyrosine kinase)
- TF (transferrin)
- TGFB1 (transforming growth factor beta 1)
- TGFB2 (transforming growth factor beta 2)
- TPM3 (tropomyosin 3)
- WNT1 (Wnt family member 1)
